Organism: Mus musculus
Source: Alliance of Genome Resources disease annotations
Evidence codes: IEA electronic annotation

Associated genes (2):
- Angpt2 (angiopoietin 2): marker via orthology, IEA based on Angpt2 (Rno)
- Wdr19 (WD repeat domain 19): implicated via orthology, IEA based on WDR19 (Hsa)

Disease: Caroli disease
A bile duct disease that is characterized by abnormal dilatation of the intrahepatic bile ducts.
Identifier: DOID:0050876
Synonyms: Caroli's disease; Carolis Disease
Parent terms: is a ciliopathy; is a choledochal cyst
